Organism: Danio rerio
Source: FishEnrichr library GO Biological Process 2018
Set type: genes annotated to a Gene Ontology biological process

Genes (23):
clta, cltb, cltca, cltcb, cltcl1, dab2, dnajc6, dnm1a, dnm1b, dnm2a, dnm3a, fcho1, fcho2, gak, inpp5f, ldlra, lrp2a, ppt1, ramp1, ramp2, sgip1a, sgip1b, si:ch73-193i22

Gene set: receptor-mediated endocytosis (GO:0006898)
